# Clocinizine H1-Antihistamine Action

Organism: Mus musculus
Source: SMPDB, Enrichment Map gene sets
Note: members projected from human orthologs

Genes (8):
Prkcb, Hrh1, Gnb1, Plcb1, Gng2, Gnaq, Itpr1, Nfkb1

Identifier: SMP0062788
